Relations of Homo sapiens SPATA20 in MSigDB transcription factor motif sets, through Pathway Commons

SPATA20 has its expression controlled by ATF1; ESRRA; LEF1; PCBP1; RXRA; SP1; VDR; ZIC3.